Phenotype: Bell-shaped thorax
Species: Homo sapiens
Database: Human Phenotype Ontology gene annotations
Description: The rib cage has the shape of a wide mouthed bell. That is, the superior portion of the rib cage is constricted, followed by a convex region, and the inferior portion of the rib cage expands again to have a large diameter.
Identifier: HP:0001591
Synonyms: Bell-shaped chest; Constricted, bell-shaped thorax; Narrow, bell-shaped thorax
Parent terms: is a Abnormal rib cage morphology

Genes with this phenotype in their diseases (34):
- ABCD4 (ATP binding cassette subfamily D member 4): methylmalonic acidemia with homocystinuria, type cblJ (OMIM:614857, 1/2)
- ANTXR1 (ANTXR cell adhesion molecule 1): GAPO syndrome (OMIM:230740)
- BMPER (BMP binding endothelial regulator): diaphanospondylodysostosis (OMIM:608022)
- CANT1 (calcium activated nucleotidase 1): Desbuquois syndrome (ORPHA:1425, very frequent)
- CEP120 (centrosomal protein 120): short-rib thoracic dysplasia 13 with or without polydactyly (OMIM:616300)
- COL11A1 (collagen type XI alpha 1 chain): Fibrochondrogenesis (ORPHA:2021, very frequent)
- COL11A2 (collagen type XI alpha 2 chain): fibrochondrogenesis 2 (OMIM:614524, 2/2); Fibrochondrogenesis (ORPHA:2021, very frequent)
- COL1A1 (collagen type I alpha 1 chain): osteogenesis imperfecta type 2 (OMIM:166210, 1/1)
- COL1A2 (collagen type I alpha 2 chain): osteogenesis imperfecta type 2 (OMIM:166210, 1/1)
- COL2A1 (collagen type II alpha 1 chain): Kniest dysplasia (ORPHA:485, very frequent)
- CSF1R (colony stimulating factor 1 receptor): brain abnormalities, neurodegeneration, and dysosteosclerosis (OMIM:618476, 1/4)
- CSGALNACT1 (chondroitin sulfate N-acetylgalactosaminyltransferase 1): Desbuquois syndrome (ORPHA:1425, very frequent)
- CSPP1 (centrosome and spindle pole associated protein 1): Joubert syndrome 21 (OMIM:615636, 4/19); Joubert syndrome with Jeune asphyxiating thoracic dystrophy (ORPHA:397715, occasional)
- DDR2 (discoidin domain receptor tyrosine kinase 2): spondyloepimetaphyseal dysplasia-short limb-abnormal calcification syndrome (OMIM:271665)
- DDRGK1 (DDRGK domain containing 1): spondyloepimetaphyseal dysplasia, Shohat type (OMIM:602557)
- DYNC2I2 (dynein 2 intermediate chain 2): short-rib thoracic dysplasia 11 with or without polydactyly (OMIM:615633)
- FGF4 (fibroblast growth factor 4): Short-Rib Thoracic Dysplasia 22 without Polydactyly (OMIM:621260, 1/2)
- FGFR2 (fibroblast growth factor receptor 2): FGFR2-related bent bone dysplasia (ORPHA:313855, very frequent); bent bone dysplasia syndrome 1 (OMIM:614592)
- FLNB (filamin B): atelosteogenesis type I (OMIM:108720, 1/1)
- HES7 (hes family bHLH transcription factor 7): spondylocostal dysostosis 4, autosomal recessive (OMIM:613686, 1/1)
- HHAT (hedgehog acyltransferase): chondrodysplasia-pseudohermaphroditism syndrome (OMIM:600092, 2/2)
- IFT172 (intraflagellar transport 172): short-rib thoracic dysplasia 10 with or without polydactyly (OMIM:615630)
- INPPL1 (inositol polyphosphate phosphatase like 1): opsismodysplasia (OMIM:258480)
- KDELR2 (KDEL endoplasmic reticulum protein retention receptor 2): osteogenesis imperfecta, type 21 (OMIM:619131, 1/6)
- KIAA0586 (KIAA0586): Joubert syndrome with Jeune asphyxiating thoracic dystrophy (ORPHA:397715, occasional)
- PAM16 (presequence translocase associated motor 16): autosomal recessive spondylometaphyseal dysplasia, Megarbane type (OMIM:613320)
- PAX7 (paired box 7): myopathy, congenital, progressive, with scoliosis (OMIM:618578, 1/5)
- PEX1 (peroxisomal biogenesis factor 1): peroxisome biogenesis disorder 1A (Zellweger) (OMIM:214100)
- SLC26A2 (solute carrier family 26 member 2): Atelosteogenesis type II (ORPHA:56304, frequent)
- SNRPB (small nuclear ribonucleoprotein polypeptides B and B1): cerebrocostomandibular syndrome (OMIM:117650, 7/16); Cerebrocostomandibular syndrome (ORPHA:1393, very frequent)
- TBX15 (T-box transcription factor 15): pelviscapular dysplasia (OMIM:260660)
- TRIP11 (thyroid hormone receptor interactor 11): achondrogenesis type IA (OMIM:200600, 1/1)
- UBE3B (ubiquitin protein ligase E3B): oculocerebrofacial syndrome, Kaufman type (OMIM:244450)
- XYLT1 (xylosyltransferase 1): Desbuquois syndrome (ORPHA:1425, very frequent)
